GO0043047 single stranded telomeric dna binding
Mus musculus, miEAA, miRWalk GO mature

microRNAs (3):
mmu-miR-15a-5p, mmu-miR-190a-5p, mmu-miR-362-5p
